Organism: Homo sapiens
Source: Harmonizome dataset DISEASES Curated Gene-Disease Association Evidence Scores
Set type: disease
Association: gene-disease associations by integrating evidence from manual literature curation
Measurement: association by literature curation

Genes (22):
B3GALNT2, B3GNT1, COL6A1, COL6A2, COL6A3, CRPPA, DPM1, DPM2, DPM3, FKRP, FKTN, GMPPB, ITGA7, LAMA2, LARGE1, LMNA, POMGNT1, POMGNT2, POMK, POMT1, POMT2, RXYLT1

Gene list: congenital muscular dystrophy
A muscular dystrophy that is an autosomal recessive disorder present at birth, which may result in contractures, scoliosis, respiratory and swallowing difficulties, and foot deformities. (Human Disease Ontology, DOID_0050557)
